# USF1 (upstream transcription factor 1)

Organism: Homo sapiens
Source: ChEA3 tissue library, fibroblast
Content: genes co-expressed with the factor in samples of this tissue

Co-expressed genes (300):
SCUBE1, DPP6, GPR35, SULT1A1, HMGN1P14, TRIM72, LRRC37A, CD3G, PPIL6, ZNF66, C16orf54, EMX2, CFAP157, MTHFD2P1, SLC25A48, LMO3, RPS3AP46, ZSWIM1, CELF4, SUZ12P1, CDKL1, DAW1, EFR3B, PCDH17, ZNF333,
GPLD1, PGBD4, ANKRD13D, ELAVL3, AC091493.1, CELF5, RP11-451G4.2, ZNF578, LLNLF-187D8.1, MIA2, RHD, ZNF652, RAB12, FBXL17, GRM3, RSRC1, MS4A2, SERAC1, MDGA2, ZNF268, PPM1N, BCDIN3D, KXD1, TRIM41, GCM1,
SFI1, TIMM50, LTB4R, SLC26A4, MPZL3, PCDHB1, CNKSR2, PTGIR, DCUN1D3, CNR2, AMER3, U2AF1L4, RP5-994D16.11, MON1B, STK31, CACNA1A, FMR1, SPATA4, GPR85, ZNF414, MARVELD3, RP11-113I24.1, FGF18, DNASE1, GDPGP1,
LRRC4C, HIF3A, FGF8, NIFKP4, STRIP2, PDE11A, CACNA1E, PIGX, HAUS5, CCNC, GPATCH2, ALG14, LYPD4, KCNJ3, KCNMB1, ADNP, HTATSF1P1, RP11-93O17.2, H2BC26, RP11-43P5.1, SLITRK4, ZNF320, KLHL30, HINT3, SDC3,
MYOG, METTL16, POU2F3, RP11-503N18.5, KIAA1210, UBTFL9, BTBD7P1, ARID3A, OPRK1, DOK2, SHROOM1, EYA1, ERBB3, GNPTAB, ZNF397, PCDH9, LANCL3, KAT8, RP11-473P24.2, RP11-334E6.2, AC083899.1, TIPE1, CD226, VAMP2, MSX1,
BPNT1, TOX4, PRCP, SHOX, CTD-2062F14.2, RREB1, PCDHGB6, KLLN, ZC2HC1C, TNFRSF25, RP11-44M6.3, STAG2, EMP2, CCR4, HOOK2, FAM184B, ABC7-42418200C9.1, DLX6, CCNDBP1, SIX3, HNRNPA1P54, CACNA1D, SRGAP2B, RP11-628J14.1, KCNJ15,
RSKR, SYT14, DAAM1, FCGR2A, FBXO48, RAB2B, GJD2, PCNX2, RP11-350G24.2, ITGAX, MIGA1, ZDHHC15, XKR4, PER2, SENP2, HNF1B, SLC29A4, FOXB1, ZNF280B, SAMD12, SLITRK1, MOGAT3, TNIP3, PPARA, UBTFL11,
ABCD4, TNFRSF13C, ANKS4B, ZNF70, MS4A10, ACSF3, MAPKBP1, DCLRE1C, IL5RA, ZNF527, SP110, SRSF4, RP1-34L19.1, DR1, PAK3, SPATA17, ZBTB20, AC000367.1, PDGFA, FAM76A, LGI1, LIPH, ICA1L, FGF12, CYCSP35,
CTD-2369P2.10, TTC39C, C10orf67, TIAL1, SIAE, RNASEH2B, FADS3, BTN3A2, KIF3B, ZNF483, CAMK2B, ERCC4, RPGRIP1, NOG, IL1RAPL1, AFMID, GRIN2A, STARD9, NMD3, COMMD4, RBFOX3, SYT12, C9orf78, CCNL1, FAM110B,
RAD52, RNF122, ZNF546, ARHGEF26, ZNF688, MYH7B, RGS9, ATP8A2, TRPM4, ZNF891, MMACHC, MIX23, WNT3, NPAS3, PAX5, CEP152, NEUROD1, ELAPOR1, SLC35F1, ADH6, FAM234B, RP11-38O23.4, PPIAL4G, CADPS, NOX4,
FOXP2, GDE1, NOS1AP, HNRNPA1P40, BTBD9, MRPS23, KBTBD7, HOMER2, RP11-154D6.2, RND2, NOVA1, FILIP1, PLD5, AC073055.2, MAFF, NOL4, ZNG1E, CASZ1, CADM2, ZNF200, RP4-569D19.5, DENND4A, RP11-354K4.1, STXBP4, TRIM38,
ZNF100, KHDRBS2, AC002429.5, HDHD3, MIR9-1HG, GABBR2, ZNF285, PIAS2, BAP1, CHST5, AC008686.1, B4GALT1, GPALPP1, SLC3A1, OR7E126P, FFAR2, SRCIN1, CICP27, PPIE, CEBPZOS, CT55, MYO3B, RUNX3, PEAK3, PRRT2
